microRNA set: ZNF154
Species: Homo sapiens
Database: miEAA, miRTarBase mature

microRNAs (108):
- hsa-miR-548f-5p
- hsa-miR-922
- hsa-miR-370-5p
- hsa-miR-450b-5p
- hsa-miR-3135b
- hsa-miR-301b-3p
- hsa-miR-4666b
- hsa-miR-214-5p
- hsa-miR-7977
- hsa-miR-548h-5p
- hsa-miR-548b-5p
- hsa-miR-4423-5p
- hsa-miR-4733-3p
- hsa-miR-548ay-5p
- hsa-miR-1267
- hsa-miR-129-5p
- hsa-miR-374a-3p
- hsa-miR-548aq-5p
- hsa-miR-1468-3p
- hsa-miR-5190
- hsa-miR-634
- hsa-miR-550a-5p
- hsa-miR-619-3p
- hsa-miR-6514-3p
- hsa-miR-4640-5p
- hsa-miR-557
- hsa-miR-3680-3p
- hsa-miR-585-3p
- hsa-miR-6811-3p
- hsa-miR-548i
- hsa-miR-548bb-5p
- hsa-miR-548j-5p
- hsa-miR-663a
- hsa-miR-548ab
- hsa-miR-1268b
- hsa-miR-1271-3p
- hsa-miR-367-5p
- hsa-miR-301a-3p
- hsa-miR-5691
- hsa-miR-744-3p
- hsa-miR-4726-5p
- hsa-miR-548a-5p
- hsa-miR-5698
- hsa-miR-5690
- hsa-miR-548w
- hsa-miR-6499-3p
- hsa-miR-548q
- hsa-miR-143-5p
- hsa-miR-6501-5p
- hsa-miR-302f
- hsa-miR-548ae-5p
- hsa-miR-548g-5p
- hsa-miR-4671-3p
- hsa-miR-548c-5p
- hsa-miR-4781-3p
- hsa-miR-5011-3p
- hsa-miR-6787-5p
- hsa-miR-548aw
- hsa-miR-3187-5p
- hsa-miR-19b-3p
- hsa-miR-4473
- hsa-miR-130a-3p
- hsa-miR-612
- hsa-miR-6860
- hsa-miR-130b-3p
- hsa-miR-19a-3p
- hsa-miR-330-5p
- hsa-miR-4486
- hsa-miR-548x-5p
- hsa-miR-548ad-5p
- hsa-miR-548o-5p
- hsa-miR-548ar-5p
- hsa-miR-4295
- hsa-miR-361-5p
- hsa-miR-1908-5p
- hsa-miR-326
- hsa-miR-548ap-5p
- hsa-miR-3909
- hsa-miR-548am-5p
- hsa-miR-3666
- hsa-miR-4530
- hsa-miR-548ak
- hsa-miR-504-3p
- hsa-miR-559
- hsa-miR-378g
- hsa-miR-550a-3-5p
- hsa-miR-548au-5p
- hsa-miR-6780a-3p
- hsa-miR-3652
- hsa-miR-548as-5p
- hsa-miR-6805-3p
- hsa-miR-122-5p
- hsa-miR-5189-5p
- hsa-miR-3194-3p
- hsa-miR-7851-3p
- hsa-miR-548aj-5p
- hsa-miR-1268a
- hsa-miR-1226-3p
- hsa-miR-548n
- hsa-miR-507
- hsa-miR-454-3p
- hsa-miR-1245b-3p
- hsa-miR-6508-3p
- hsa-miR-548d-5p
- hsa-miR-548y
- hsa-miR-4430
- hsa-miR-1285-3p
- hsa-miR-6852-3p
